microRNA set: AAAAGUG
Species: Homo sapiens
Database: miEAA, miRBase Seed family mature

microRNAs (2):
- hsa-miR-548t-5p
- hsa-miR-548az-5p
